# photosensitive trichothiodystrophy 3

Organism: Saccharomyces cerevisiae S288C
Source: Alliance of Genome Resources disease annotations
Evidence codes: IEA electronic annotation

A photosensitive trichothiodystrophy that has material basis in homozygous or compound heterozygous mutation in the GTF2H5 gene on chromosome 6q25.3.

Associated genes (1):
- TFB5 (TFIIH complex subunit TFB5): implicated via orthology, IEA based on GTF2H5 (Hsa)

Identifier: DOID:0111871
Synonyms: trichothiodystrophy, complementation group A; TTD3; TTDA
Parent terms: is a autosomal recessive disease; is a photosensitive trichothiodystrophy
